Organism: Homo sapiens
Source: Harmonizome dataset CTD Gene-Chemical Interactions
Set type: chemical
Association: gene-chemical associations by manual literature curation
Measurement: association by literature curation

Genes (19):
- MMP9 (matrix metallopeptidase 9)
- PLA2G2A (phospholipase A2 group IIA)
- NCF2 (neutrophil cytosolic factor 2)
- PTK2 (protein tyrosine kinase 2)
- EDN1 (endothelin 1)
- PTGS2 (prostaglandin-endoperoxide synthase 2)
- MMP3 (matrix metallopeptidase 3)
- PXN (paxillin)
- EDN3 (endothelin 3)
- MMP13 (matrix metallopeptidase 13)
- NCF1 (neutrophil cytosolic factor 1)
- MMP7 (matrix metallopeptidase 7)
- IL2 (interleukin 2)
- EDNRB (endothelin receptor type B)
- NOS1 (nitric oxide synthase 1)
- AGT (angiotensinogen)
- BCL2 (BCL2 apoptosis regulator)
- NFATC3 (nuclear factor of activated T cells 3)
- LEP (leptin)

Gene set: BQ 788
Link: http://ctdbase.org/detail.go?type=chem&acc=C086539
